Organism: Homo sapiens
Source: DSigDB
Evidence: PubChem bioassay activity

Targets (4):
- ESR1 (estrogen receptor 1): Potency 0.8635 uM; Potency 0.8708 uM; Potency 1.1883 uM; Potency 2.8184 uM
- NR1I2 (nuclear receptor subfamily 1 group I member 2): Potency 19.9526 uM
- AR (androgen receptor): Potency 15.089 uM
- TDP1 (tyrosyl-DNA phosphodiesterase 1): Potency 13.6854 uM; Potency 21.6899 uM

Compound: 4-tert-Octylphenol
